Regulator (lncRNA or gene): DRAIC (downregulated RNA in cancer, inhibitor of cell invasion and migration)
Species: Homo sapiens
Database: LncTarD

Positively regulated targets (4):
- ITGA6 (integrin subunit alpha 6): Hirschsprung's disease, ceRNA(miR-34a-5p), cell proliferation(+);cell migration(+); PMID 34471485
- NFIB (nuclear factor I B): Esophageal cancer, ceRNA(miR-149-5p), cell proliferation(+);cell invasion(+);apoptosis process(-);cell autophagy(-); PMID 32659236
- SATB1 (SATB homeobox 1): Nasopharynx carcinoma, ceRNA(miR-122), cell proliferation(+);cell migration(+);cell invasion(+);cell growth(+); PMID 31497998
- SLBP (stem-loop histone mRNA binding protein): Breast cancer, ceRNA(miR-432-5p), cancer progression(+);apoptosis process(-);cell proliferation(+);cell migration(+);cell invasion(+); PMID 34645975

Negatively regulated targets (1):
- NFKB1 (nuclear factor kappa B subunit 1): Prostate cancer, cancer progression(-); PMID 31900260
